Organism: Caenorhabditis elegans
Source: Gene Ontology annotations
Aspect: biological process
Evidence codes: IBA biological aspect of ancestor; IDA direct assay; IEA electronic annotation; TAS traceable author statement

Genes annotated directly (3):
- agxt-1 (Alanine--glyoxylate aminotransferase): involved in, IDA PMID:27179589; IBA
- mel-32 (Serine hydroxymethyltransferase): involved in, TAS PMID:9497323; IEA; IBA
- R102.4 (Aromatic amino acid beta-eliminating lyase/threonine aldolase domain-containing protein;Beta_elim_lyase domain-containing protein): involved in, IBA

GO term: glycine biosynthetic process
The chemical reactions and pathways resulting in the formation of glycine, aminoethanoic acid.
Identifier: GO:0006545
Synonyms: glycine anabolism; glycine biosynthesis; glycine formation; glycine synthesis
Parent terms: is a glycine metabolic process; is a serine family amino acid biosynthetic process; is a proteinogenic amino acid biosynthetic process
